# intracellular membrane-bounded organelle

Organism: Homo sapiens
Source: Harmonizome dataset COMPARTMENTS Text-mining Protein Localization Evidence Scores
Set type: cellular component
Association: protein-cellular component associations from automated text-mining of biomedical literature
Measurement: association by text-mining

Organized structure of distinctive morphology and function, bounded by a single or double lipid bilayer membrane and occurring within the cell. Includes the nucleus, mitochondria, plastids, vacuoles, and vesicles. Excludes the plasma membrane. (Gene Ontology, GO_0043231)

Genes (1649):
DNAH8, TP53, CASP3, FOS, BAX, INS, ESR1, JUN, AKT1, PPARG, TNF, SOD2, ACP3, CAT, PPARA, NFKBIA, DECR1, CD4, POMC, AR, GUSB, CCND1, PARP1, BCL2L1, ALB,
CASP9, CTSD, NR3C1, PGR, PCNA, STAT3, CASP8, HSPA4, PTGS2, NPY, CREB1, ANXA5, IL1B, CTSB, GLB1, MGAM, IL6, TH, LEP, CTSS, ERBB2, HMOX1, CRH, ALPP, ALPL,
ALPG, SST, TGFB1, DNTT, EGFR, AIFM1, PLN, CALM2, CALM1, CALM3, RELA, RYR1, REL, GNRH1, EIF2AK3, TLR4, STAT1, TF, HNF4A, GPX1, MAPK8, IGF1, CALR, NPS, DDIT3,
GPX4, XBP1, VDR, XPO1, TXN, CDKN1A, MTOR, BECN1, GPX5, GSTA2, TAC1, AHR, GSTA4, GSTA1, LAMP1, GSTA3, CDKN2A, HLA-B, CANX, GCG, NR1H4, HRAS, ESR2, SRC, CSN1S1,
SYP, ATM, H3-3B, H3-3A, HIF1A, ICAM1, H3-7, MDM2, MPO, PRL, NFAT5, HSP90AA1, BIRC5, PRKN, CS, ERN1, NOTCH1, NFE2L2, CHAT, BCL2, NGF, MDH1, GOT2, TFRC, MDH2,
ATP4A, ATP12A, HDAC9, FTH1, FTL, SIRT1, ATF6, NR1I2, HK1, SMAD2, GAPDH, NR1I3, HMGB1, KRAS, GBA1, CDK2, LYZ, CDH1, BRCA1, CCL2, CTSL, RARS1, DIABLO, TYR, CALCA,
UCP2, HNF1A, TNFSF10, CYP1A1, ATF4, PTEN, CCK, IFNA1, XIAP, CD34, FOXO1, MMP9, LMNA, UCP1, CASQ2, H2AX, CASQ1, HSP90B1, TFAM, JAK2, SMUG1, FASLG, CXCL8, CHGA, ATP11A,
TOP1, CCNB1, ACHE, CYP2B6, P4HB, ATP2A2, EGR1, IL2, TRH, SMAD4, SREBF1, TSPO, CDK1, ATG5, NR5A1, RNASEH2A, M6PR, IRF3, BDNF, GOT1, SMAD3, LGALS4, NOS3, TNFRSF11B, KEAP1,
FOXM1, TLR2, CD79A, MAPK3, GAL, BCS1L, TG, BCL2L11, TLR9, VEGFA, DBH, SP1, PPARD, RB1, AGRP, CDK4, HNRNPC, RYR2, CALB1, GAA, LAMP2, CARD17P, PTH, GSR, EEA1,
NSF, TAT, NTS, MYC, MYD88, UCP3, PORCN, MKI67, FGF2, PLA2G1B, CREBBP, HDAC1, VCAM1, HSPD1, STAR, MATK, NUCLEOLIN, PKM, NOS2, NT5E, RAD51, MAPT, PDYN, FASN, RXRA,
INSR, LTF, GHRL, IDH2, PVALB, ACE, FN1, ELANE, RHO, HNRNPDL, HSPA8, NPPA, HCRT, PPIG, GAD2, TLR3, CSF2, EIF2S1, GSK3B, NFATC1, NPC1, PML, STIM1, HTT, PRKDC,
MLH1, VIM, PKLR, LEPR, NPM1, HSPA5, CFTR, ACO2, REN, LDLR, KLK3, APAF1, G6PC1, MAP2, CD68, ATG7, IGF2R, APOE, G6PD, CDKN1B, RBFOX3, NCOA1, HSF1, MSH2, FURIN,
NFIX, RELB, ZHX2, CYP2E1, ENO2, AVP, NFIC, TNFRSF1A, PENK, MRE11, MAP4, CDK9, ACTG1, MAPK14, FBP1, OGDH, SRSF2, GHRH, ACTB, FGF1, PTPA, CD63, POLG, FDX1, IRF1,
DHFR, GLUL, ENDOG, SQSTM1, CDC20, NRAS, H4C13, H4C16, TLR7, H4C14, NR0B2, H4C3, H4C2, H4C1, H4C6, H4C5, H4C4, H4C12, H4C11, H4C9, H4C8, CALB2, H4C15, VWF, DNM1L,
PPIF, RARA, GLA, SYN1, TERT, GCK, CARTPT, CTNNB1, ACR, FBLL1, MSH6, BIRC3, PRF1, BRCA2, MFN2, RIGI, ARSA, PRNP, MMP2, YY1, MAOB, CYB5A, IKBKB, GAST, SMARCA4,
CCR5, MAP1LC3B, NFIA, SHH, AGXT, CYP3A4, H2AC18, H2AC19, H2AC20, THRA, EMD, ARF1, NCOR1, HEXA, SMPD1, CAV1, AFP, CD40, NFKBIB, UCN, CBS, SREBF2, MAOA, NANOG, SRF,
FXN, MYB, CRAT, GOLPH3, RAD50, KNG1, HBE1, IRS1, MYOD1, SELE, BIRC2, HSD3B1, ITPR1, CHEK1, GFAP, PYGM, RBPJ, APP, RUNX2, PYGL, PYGB, STAT6, FOXP2, NFIB, ERVW-1,
CTSK, PPARGC1A, CD44, XRCC6, SCARB1, SYT1, CRYZ, NKX2-1, LAP3, CDX2, IDUA, TSG101, SIRT3, FADD, GJA1, DAXX, WT1, PNMT, FANCD2, HLA-A, ORAI1, ABCA1, SCARB2, GRP, CASP2,
VCP, NCAM1, RAC1, GLS2, LEF1, NF1, DDX19B, RAB27A, GLS, CCNT1, CYP7A1, RAB1A, IL10, ETS1, PSEN1, OPRM1, RAC3, RAB3A, ACOX1, CASP7, UGT1A1, NR0B1, ABCB1, PRDX5, ARSH,
CD36, TRAF6, CD86, SNRNP70, ESRRA, MARCHF7, ITGA2, NR5A2, SOCS3, ITPR3, CXCL10, IGF2, CTSC, ANK1, SLC18A2, HNRNPA1, SMARCA2, SP100, MARS1, HLA-C, VDAC1, ATP2A1, GLI1, JUND, MB,
SRSF1, RAG1, LGALS3, TBP, TGOLN2, NDUFA1, EZH2, GCLC, CTSA, IL1A, DNMT3B, POR, APOB, SCG2, NR3C2, ITGAM, OGT, OTC, HNF1B, ODC1, VIP, F8, PTPN11, GATA4, STAT2,
FOSB, HBA2, IRF7, BNIP3, COX4I1, HDAC3, NPC2, SCD, NQO1, DNMT1, TXNRD2, MT-ATP8, HTR1A, PABPN1, ATP5PO, ATF3, BCL6, KAT2B, WNT3A, SELP, COPS5, SLC25A17, SLC17A6, ADCY2, HBA1,
STAT5B, APOBEC3G, CHGB, BGLAP, PGRMC1, STAT5A, CYP1A2, GZMB, MCM7, SMAD7, VPS4A, DAO, PC, ELAVL1, HK2, EDN1, TUBA1A, PPY, RNASE1, YBX1, PDGFB, SOX2, BANF1, TAPBP, IL4,
CDC42, HMGCR, ATIC, BCHE, AXIN1, KLF10, PKD1, HTRA2, HEXB, FOXP3, MYEF2, F2, LMNB1, MNX1, PIK3C3, HDAC2, CEBPB, POLI, GGT1, UNG, PFKM, PLEK, PHB1, SLC17A7, CNR1,
COIL, RET, SCP2, UBE2H, ARF6, PKD2, SKP2, CDSN, TARDBP, PPT1, NR4A1, CLOCK, DICER1, NCOA2, KRT7, CBL, H2BC1, MITF, CACNA1S, H2BC7, H2BC4, H2BC26, H2BC18, H2BC9, H2BC5,
BCL10, LMAN1, SERPINB1, KLF4, CA2, CRHR1, CDC25C, CTSG, MRC1, IL3, EEF1A1, THRB, SMN2, OGG1, ATG12, MCM2, NR1H3, BAG1, CEBPD, SNRPA, MECOM, BMI1, SLC2A1, RPS6KB1, JAK1,
CD38, MIB1, PCK2, CYP1B1, ULK1, RPS16, GNPAT, DNAJB1, PDLIM7, BCR, VAPA, PCK1, SEC61A1, LPL, IGF1R, PTCH1, NDUFAB1, NR4A2, TRDN, SLC8A1, LCK, HGS, AKR1B1, PSAP, RNASE3,
ADA, MAVS, NFE2, GTF2B, B2M, FUS, MFN1, CAST, KAT5, IFNB1, CORT, CD40LG, NRF1, NR2F2, IDS, MYOG, CTSH, MUC5B, CD19, RAN, PTHLH, ANXA2, NPR1, MBP, TOMM20,
FOXO3, SLC35A2, CD80, DROSHA, KDELR1, QDPR, CLN3, DNASE1, GADD45A, NES, UGT1A9, SMO, LBR, PYY, PPA1, CCND3, ATP7A, PTPRD, BACE1, PTPN12, MLANA, PTGS1, AGT, CTRL, MMUT,
ALOX5, CMA1, CCL3, PI3, ACP2, ADCYAP1, SPP1, U2AF2, RAB1B, MEA1, UGT1A10, UGT1A4, FOSL1, SDF4, UGT1A5, SRY, SLC18A3, MX1, CPE, UGT1A7, CASP4, HPRT1, NOX4, CAMK2G, SKP1,
GRB2, MET, AGA, SERPINE1, IMMT, NEDD4, UGT1A8, MC4R, FUT4, FKBP1A, HDAC4, PRC1, IDH1, PRTN3, PLAU, BCL3, NUP153, EEF1A1P6, ATP6V0A1, ENGASE, ARF3, ATR, PLK1, PMEL, HYOU1,
CASP6, PTBP1, OPA1, TTR, FECH, RIPK1, LOX, PLG, AGER, AICDA, NGFR, SYVN1, TPH1, EPS15, PER2, SAR1A, TYRP1, CDC6, VAMP2, LRP2, TWNK, SOX9, WRN, NUMA1, GDNF,
UGT1A3, DNM2, GPER1, RAB8A, HMGA1, CP, AXIN2, ALK, HAO2, BMP2, SLC17A5, FANCA, SNAP23, NXF1, MCOLN1, TFAP2A, HAO1, MACROH2A1, LAMA3, CRABP2, ESRRG, MBTPS1, HLA-DMA, TCF3, GFER,
SMARCB1, DCTN1, PTPN3, TRIM21, KRT20, H2AB2, MACROH2A2, STK11, TOMM40, H2AC11, RAG2, PRKD1, H2AZ2, ABCD1, H2AB1, HVCN1, H2AC12, VHL, FOXA2, MMP1, CABIN1, HEXD, CDK7, H2AJ, ACAA1,
GAD1, H2AC14, H2AC7, ARNT, ERCC1, SERPINE2, H2AC17, TAP1, PAX2, RAP2B, STX1A, TYMP, DNAH9, BBOX1, H2AC8, H2AC4, XPA, MUC1, MAPK9, MGAT5, GUCY2C, DKK1, GATA3, MYO5A, CRP,
UBE2S, HDC, HDAC5, CXCL1, CD5, RARB, E2F4, PTPN1, NAGLU, VAMP3, IAPP, PPP1R15A, ZP3, TPP1, ZKSCAN7, CDK6, EWSR1, SUMO2, ANXA7, TACR1, CCND2, FGFR1, PGK1, CSNK2A1, SYK,
TOP3A, CAMK2B, SPG7, CDH2, KISS1, SELENOS, PEX14, GSTP1, CPT1A, B3GAT1, YME1L1, RAD52, RAB5A, GPI, CST3, HSPA1A, LGALS1, GJB2, SIRT2, PAX8, CCL5, ATXN3, USF1, AMD1, TYRO3,
SMN1, PLAT, TERF1, HSD17B4, APOA1, IRAK1, PPIA, NDUFA5, MGAT4C, IL2RA, MAF, NFATC3, MLXIPL, CXCL12, UGT1A6, ARRB1, GSTM2, KPNA2, THRSP, HSPA9, SUMO3, DBI, NUP98, OXTR, WNT1,
PAX6, LDHA, ATP2C1, TICAM2, AMPH, HNRNPK, TYK2, DNM1, PTTG1, CSN2, RUNX1, ATP2A3, IRS2, BMP4, NUTF2, NFKB1, NRIP1, CREM, MED1, PMS2, ZBTB16, MMP7, FES, DMD, TYMS,
HDAC6, MALT1, GP2, RAC2, NFYA, FLT1, DCT, CUL1, SV2A, CHRNA4, MEN1, STX6, RAB11A, PIK3C2A, YAP1, MAPK1, DDC, GHR, MAP3K5, EMP2, CA4, GATA2, AP2M1, ATXN1, PF4,
MMP10, GNE, ARSB, PSMC6, ERBB4, LPA, LRRK2, MEF2C, SERPINA4, CLEC10A, DRD2, GLI2, TIMM23, ATG16L1, RAF1, TXN2, JAG2, GHSR, MMP3, XPC, GMNN, EHHADH, PPBP, TNFRSF1B, TLR8,
NDC1, F3, SDHB, RANBP2, FGFR2, CCN2, KHDRBS1, UBE2K, POU5F1, AMFR, ETV4, CLEC3A, ZNF135, TRAF3, AP1M2, NPTX2, NR2C2, TFE3, ADSS2, ABCG2, RAE1, DYRK1A, SFTPB, CTCF, CLEC2B,
ANXA1, NR4A3, MUC2, PRMT1, TFEB, IFI30, LIG3, MTTP, AGTR1, SGSH, LIG4, DNMT3A, SLC11A2, HLA-DRB1, CHCHD4, NLRP3, MTA1, CSTB, USF2, MBNL1, SIRT5, HEXIM1, PROM1, APC, SIRT4,
MECP2, CDT1, NME2, BBC3, HSD11B2, CPB1, UBTF, PRKAR1A, FEN1, PARG, NR6A1, PAPSS1, HMGA2, PAX5, SLC2A2, FKBP4, PSEN2, DPAGT1, ABCC3, DMPK, UQCRFS1, DDB1, KIF3A, PSIP1, FABP4,
CDC45, DPP4, SEC13, MAN1B1, BDP1, GRIA1, CGB8, CYP11B2, IGHV3-30, MYCN, GLI3, ADRB2, ERBB3, SERPINA1, TIA1, APBB1, ACKR1, SHMT1, CGB3, ERAP1, ABCB11, ISG20, FYN, CR1, TJP1,
ESRRB, DGUOK, SAG, NUP214, OXT, KISS1R, HADH, CYTH1, PTMS, FANCC, ANG, NAPA, PINK1, GALP, ID1, ERP29, SP6, TPI1, TBK1, NEDD4L, CD1D, IL17A, DERL1, EDA, TMBIM6,
CNTF, ANPEP, WFS1, SLC6A4, ATF2, OAT, CYP26A1, SFTPC, NR2E3, SARS1, CLU, KRT5, ALDH2, SERPINB6, ILF3, AMACR, RBP2, DNAJC5, CGB5, CGB7, GH1, GALC, LIG1, PRDX3, NRL,
DDX47, SIL1, TIMP1, NFATC2, ASXL1, NPB, SUMO1, ZMPSTE24, RYR3, MOGS, UGCG, TRPV1, AKT2, NNT, PPP1CA, H6PD, GSTM1, NEUROD1, SIRT6, RCC1, ARRB2, CRYAB, CYP27B1, CYLD, LCT,
NONO, FDXR, LYN, FOXJ1, DCX, DNAH5, CDK5, LIPE, IMPDH1, LATS1, ASPH, NTF3, BST2, ZEB1, THY1, CD69, TGFBR1, TAF8, HPGDS, ABCG1, C5AR1, TGM2, CA9, CDC25A, RANBP1,
MCM8, BCAP31, VPS35, DLL1, IARS1, ID2, ACLY, CFD, CYP19A1, XRCC1, NFKB2, CHIT1, HEATR6, ETS2, SCAP, PRM1, DHODH, B3GAT2, CHMP4A, CAMP, VDAC2, PAM, BTK, MRTFA, MYOCD,
BRD4, PTGDS, PRLR, HSD17B1P1, AQP2, CDA, LY96, NOD2, CDC27, RFC2, HNRNPU, IFT88, HNRNPA2B1, GPBAR1, DGCR8, USH2A, LHB, CTNS, CDC14A, KDR, CXCR4, GRN, SATB1, ABL1, GLDC,
VAMP8, TIMELESS, INSIG1, SLC32A1, RBP1, RPS6, HSD17B6, CYP2C9, SLK, ALAS1, FCGRT, FBXO32, TNFAIP3, SGK1, PIAS1, HADHA, ADM, TNFSF13B, GALNS, SNX1, DPP7, RPA2, FOXA1, OSBP, TOPBP1,
SURF1, RGN, EIF4E, TRIM37, IGFBP3, COASY, MAN2B1, PYCR1, DNASE2, LMNB2, LPO, CRX, RING1, CYP2D6, TRPC1, NOTCH4, LGMN, SYCP3, RAB2A, MAP2K4, STXBP1, NFATC4, TNFRSF10B, ASAH1, TOP2B,
MIF, CSPG5, PLIN2, FBXO17, COX5A, ERCC2, POU5F1B, AIRE, SLC5A5, GM2A, PLA2G4A, ACE2, E2F1, TXNIP, SHBG, MMP13, FOXO4, PPP2CA, ATP5IF1, TGFBR2, MC1R, RPS3, MYH6, YKT6, TNS1,
TCIRG1, ATG3, KRT8, PNOC, GGT2P, PRDX1, TKT, TSHB, WEE1, SORT1, CYP2D7, ATP7B, AREG, LRP5, IVL, SCG5, SDHD, TPR, RPE65, IRF6, MSH3, SIRT7, ISG15, RPS6KA5, SLBP,
GSAP, PIWIL1, CSF1R, CDKN1C, RAB3D, PRDX6, EIF4EBP1, CRYAA, DYNC1H1, LDHB, MDC1, COA8, NOTCH2, CCL13, STIM2, ADAR, SNAP91, STX4, GATA6, RFX1, PCLAF, PLCG1, CISH, SUZ12, CKM,
PRODH, HPR, CPSF1, WNT5A, PDX1, CTSE, RNASEL, ATXN7, TRAC, SDHC, HSPA1B, TLR1, GZMA, TAFAZZIN, HPS1, HSD11B1, IRF9, CD83, RBP3, MCAT, RORA, NAGA, PNP, AGO2, DTNA,
NR1D1, CLPP, RPH3A, RANGAP1, RABEP1, GABBR1, PDPN, CST4, PRPF19, DUOX2, FBXW7, UBE3A, NOTCH2NLA, IVD, RALA, RGPD3, RPL32, LALBA, GRIN2B, GABARAP, CHMP4B, CCNA2, PKD1P6, MTR, CRYGS,
PEX2, CD209, NDUFB11, SEL1L, GPR162, MSTN, CD276, ENTPD5, SMPD2, HMX1, RETN, DHX9, ME1, PHB2, NF2, NR1H2, SRI, B4GALT6, CERT1, EPHX1, PEX1, IRF2, HAS1, HDGF, KLHL27,
DVL1, EZR, KRT18, DLD, GZMM, APOC3, PIN1, TGFB2, RTN4, SAMHD1, SEC24B, PCSK9, SYN3, SH3GL2, CSH2, RHOB, CD81, ACAT1, VAV1, SLC6A7, BARD1, FST, NCOA3, PEX6, GADD45B,
SYNE1, MAP2K1, EPHX2, POLR2A, CDK8, THBD, NR2F1, MLPH, FKBP2, CTBP1, PELP1, KMT2A, EPX, ACACA, FZD1, CD7, LARS1, PIGR, FUT3, STX5, BAD, NTSR1, FKBP5, ZP2, FLT3,
IDE, PEX19, SULT2A1, EXOC3, PDIA3, GCLM, SI, RRM1, NAMPT, SUPT5H, VCL, ADK, CCKAR, HBEGF, MME, RBX1, PRMT5, BCKDHB, CDC25B, TPO, PER1, COL1A2, PRDX4, RLN3, ERCC5,
GLRX, CD33, DNAH14, DNAH12, HBG2, TRADD, TIMM44, SPO11, IPO7, FBXO5, RARG, NOG, CTLA4, CUX1, ANXA4, RPGR, CIITA, RFC1, THPO, APPL1, KPNA1, CYP11B1, COMT, ITGA2B, PPP3CA,
ERCC4, DUOX1, CPSF3, NME4, CD46, ISL1, PGF, HSPE1, MEF2A, SLC26A4, VGF, PPIB, LCN2, SH2D3A, EPOR, CAPN2, GYPC, IFNA2, SCGB1A1, STAB2, ACSS2, CCL20, CYP21A2, JAK3, TXNRD1,
F2RL1, TRIM24, MGP, SKAP2, TINF2, SLC10A1, CEP290, NOX1, PTGES, MTERF1, EXO1, CAMK4, ETFA, JAG1, OS9, PBX1, SIN3A, CA1, NFYB, CXCL2, SYT2, CARM1, HAMP, CES1, FGFR3,
GYPE, NSMF, RRM2, UGGT1, PABPC1, OPTN, CUL3, TRAF2, RACK1, AURKB, ABCD3, CSH1, SLN, GSN, TNPO1, GTF2I, NCOA6, OCRL, CPT2, SERPINH1, CD9, IL33, ABCC2, UBE2D2
